# Echovirus E26 VP2

Organism: Homo sapiens
Source: Enrichr library Virus-Host PPI P-HIPSTer 2020
Set type: human proteins that interact, or are predicted to interact, with a virus or viral protein
Resource: http://phipster.org/

Genes (52):
CSNK2A1, MASP2, STAT1, ICAM1, C4BPA, TPO, SELL, SEZ6L2, SEZ6, CFHR5, ATP1B1, APP, SRPX, CSMD2, CD8A, FBLN7, SUSD4, SRC, FN1, YWHAE, CR2, YWHAQ, APOH, CD55, PAPPA2,
SELE, F13B, SFN, SIRT1, CSMD1, NPM1, CFH, YWHAG, CSMD3, CD46, SEZ6L, NOTCH1, VCAM1, TAPBP, C2, ARHGEF4, C1S, GRB2, SVEP1, YWHAH, CFHR4, SELP, CFB, YWHAB, BAG3,
YWHAZ, STAT3
